Organism: Danio rerio
Source: Gene Ontology annotations
Aspect: molecular function
Evidence codes: IEA electronic annotation

Genes annotated directly (1):
- ireb2: enables, IEA

GO term: iron-responsive element binding
Binding to an iron-responsive element, a regulatory sequence found in the 5'- and 3'-untranslated regions of mRNAs encoding many iron-binding proteins.
Identifier: GO:0030350
Synonyms: IRE binding
Parent terms: is a mRNA binding
